Organism: Mus musculus
Source: Mouse Genome Informatics, Mammalian Phenotype annotations of single-gene genotypes

Genes whose perturbation gives this phenotype (4):
- Prg4 (proteoglycan 4 (megakaryocyte stimulating factor, articular superficial zone protein)): Prg4<tm1Mawa>/Prg4<tm1Mawa> PMID:15719068
- Cyp51 (cytochrome P450, family 51): Cyp51<tm1.1Bfro>/Cyp51<tm1.1Bfro> PMID:21705796
- Agrn (agrin): Agrn<nmf380>/Agrn<nmf380>
- Hoxc8 (homeobox C8): Hoxc8<tm1Phb>/Hoxc8<tm1Phb> PMID:1348969

Phenotype: camptodactyly
permanent flexion of one or more digits; contractures may also be seen in the wrists and at the elbows
Identifier: MP:0003807
Synonyms: flexed digits
Parent terms: is a abnormal digit morphology
